Organism: Mus musculus
Source: Gene Ontology annotations
Aspect: biological process
Evidence codes: IBA biological aspect of ancestor; IDA direct assay; IEA electronic annotation; ISO sequence orthology; ISS sequence or structural similarity

Genes annotated directly (4):
- Msrb1 (methionine sulfoxide reductase B1): acts upstream of or within, IDA PMID:14699060 | involved in, IDA PMID:14699060; IBA
- Msrb2 (methionine sulfoxide reductase B2): acts upstream of or within, IDA PMID:14699060 | involved in, IDA PMID:14699060; IEA
- Msrb3 (methionine sulfoxide reductase B3): involved in, IEA; ISO; ISS PMID:14699060
- Park7 (Parkinson disease (autosomal recessive, early onset) 7): involved in, IEA; ISO

Further genes annotated to more specific terms (2):
- Fn3krp (fructosamine 3 kinase related protein)
- Fn3k (fructosamine 3 kinase)

GO term: protein repair
The process of restoring a protein to its original state after damage by such things as oxidation or spontaneous decomposition of residues.
Identifier: GO:0030091
Parent terms: is a protein metabolic process
Child terms with annotated genes: protein deglycation (2)
